Organism: Rattus norvegicus
Source: Rat Genome Database disease ontology annotations
Evidence codes: ISO sequence orthology

Genes annotated directly (1):
- Mmp13 (matrix metallopeptidase 13): ISO from ClinVar PMID:19615667

Disease: Metaphyseal Anadysplasia 1
Identifier: DOID:9000616
Synonyms: MANDP1
Parent terms: is a Metaphyseal Anadysplasia
